Organism: Homo sapiens
Source: DSigDB
Evidence: PubChem bioassay activity

Targets (1):
- STK33 (serine/threonine kinase 33)

Compound: Bisdemethoxycurcumin
